# KEGG_REGULATION_OF_AUTOPHAGY

Organism: Homo sapiens
Source: MSigDB 2026.2.Hs, KEGG legacy pathways

Regulation of autophagy

Members (35):
- BECN1 (beclin 1)
- IFNA13 (interferon alpha 13)
- IFNA21 (interferon alpha 21)
- IFNA6 (interferon alpha 6)
- IFNA4 (interferon alpha 4)
- INS (insulin)
- IFNA16 (interferon alpha 16)
- ATG4A (autophagy related 4A cysteine peptidase)
- GABARAPL1 (GABA type A receptor associated protein like 1)
- PIK3R4 (phosphoinositide-3-kinase regulatory subunit 4)
- ATG12 (autophagy related 12)
- ATG4C (autophagy related 4C cysteine peptidase)
- IFNA14 (interferon alpha 14)
- IFNA5 (interferon alpha 5)
- BECN2 (beclin 2)
- ULK3 (unc-51 like kinase 3)
- IFNA2 (interferon alpha 2)
- PRKAA1 (protein kinase AMP-activated catalytic subunit alpha 1)
- ULK2 (unc-51 like autophagy activating kinase 2)
- ULK1 (unc-51 like autophagy activating kinase 1)
- IFNA8 (interferon alpha 8)
- ATG3 (autophagy related 3)
- GABARAPL2 (GABA type A receptor associated protein like 2)
- PRKAA2 (protein kinase AMP-activated catalytic subunit alpha 2)
- ATG5 (autophagy related 5)
- GABARAP (GABA type A receptor-associated protein)
- IFNG (interferon gamma)
- PIK3C3 (phosphatidylinositol 3-kinase catalytic subunit type 3)
- ATG4D (autophagy related 4D cysteine peptidase)
- IFNA17 (interferon alpha 17)
- IFNA1 (interferon alpha 1)
- ATG4B (autophagy related 4B cysteine peptidase)
- IFNA10 (interferon alpha 10)
- IFNA7 (interferon alpha 7)
- ATG7 (autophagy related 7)

Exact source: hsa04140
